# NCI-H1623

Organism: Homo sapiens
Source: Harmonizome dataset COSMIC Cell Line Gene CNV Profiles
Set type: cell line
Association: gene-cell line associations by copy number variation of gene across cell lines
Measurement: copy number variation by microarray

disease: adenocarcinoma; non-small cell lung cancer (lung primary) (Cell Line Ontology, CLO_0008005)

High copy number (1088):
INO80B-WBP1, BCDIN3D-AS1, CNRIP1, C2orf81, PCBP1-AS1, NAT8, FAIM2, MPHOSPH10, LOC283332, PNO1, DNAAF10, NCKAP5L, ANKRD53, SLC4A5, DCTN1, MOB1A, HK2, C2orf42, EGR4, FBXO41, FBXO48, WBP1, MRPL19, CYP26B1, ALMS1,
AUP1, TMBIM6, STAMBP, CLEC4F, EMX1, EVA1A, MTHFD2, AQP6, AQP5, AQP2, DQX1, TGFA, ARHGAP25, MOGS, VAX2, SMYD5, FIGLA, EXOC6B, MXD1, KCNH3, BOLA3-DT, TTC31, MCRS1, ANXA4, LOXL3,
TET3, POLE4, BOLA3, C2orf78, SPR, DCTN1-AS1, NFU1, LBX2, C1D, PCGF1, ASPRV1, WDR54, SNRNP27, GFPT1, PAIP2B, NAGK, SFXN5, CCT7, TLX2, M1AP, CCDC142, ALMS1P1, DUSP11, APLF, MRPL53,
SNORA36C, LOC100335030, MCEE, CD207, PCYOX1, ACTG2, PPP3R1, PROKR1, FMNL3, PLEK, NOTO, TIMCC, TPRKB, ATP6V1B1, LBX2-AS1, AAK1, SNRPG, LINC01816, INO80B, PRADC1, RAB11FIP5, RTKN, ZNF638, DGUOK, PCBP1,
FAM186B, OR7E91P, TACR1, GCFC2, BCDIN3D, DYSF, TEX261, DOK1, PRPF40B, MIR5000, NAT8B, ADD2, BMP10, SEMA4F, HTRA2, GMCL1, TIA1, SRD5A2, LMBR1L, TP53I3, MARCO, DRC1, TTC27, FKBP1B, LOC728819,
CYP1B1-AS1, ADCY3, OSR1, SLC35F6, LOC100271832, TUBA1C, TUBA1B, TUBA1A, PFN4, SPAST, NCOA1, LINC00486, ANTXR1, PRPH, WDCP, LOC494150, DHH, LOC644838, CSRNP2, SNORD92, LINC00299, ITSN2, MIR558, TROAP, LINC02898,
WDR43, DYNC2LI1, NLRC4, RHEBL1, FIGNL2, ABCG8, TAMALIN, KCNK3, MIR548AD, KRT7, PREPL, LETMD1, MEMO1, DNAJC27, DNAJC22, ANKRD33, LOC100132215, ADGRF3, DNAJC27-AS1, ATL2, GALNT14, PLEKHH2, CIB4, ATP6V1C2, OTX1,
DPY30, TOGARAM2, EFR3B, EN1, CENPO, NR4A1, MIR3126, CIMIP2C, PCARE, AFTPH, LGALSL, LOC388942, DTNB, TAF1B, ACVRL1, EFL1, SLC3A1, CACNB3, ABCG5, CYP1B1, MEIS1-AS3, BIRC6, SELENOI, SLC30A6, LRPPRC,
MIR4778, HADHB, SNORD53, RMDN2-AS1, EHBP1, MDH1, ACVR1B, UGP2, EHD3, PDIA6, XDH, TRMT61B, KMT2D, LOC654342, PKDCC, LINC00309, LINC00592, DNMT3A, MIR4765, CAPN14, POMC, FOSL2, MFSD2B, CENPA, MYADML,
ATAD2B, C1QL4, LOC1720, WDPCP, SPDYA, GKN1, GKN2, VPS54, PPM1B, PPP1CB, PTRHD1, MIR4757, MIR1301, FAM228B, FAM228A, LOC100505716, PELI1, KRT80, UBXN2A, MIR4434, DBIL5P2, ETAA1, YIPF4, OTOF, SPATS2,
MIR4701, FOXN2, FKBP11, WNT1, PPP1R21, ADAM17, WNT10B, ADCY6, MEIS1, ASXL2, MIR4263, QPCT, SPMIP11, ANKRD20A8P, TMEM247, TMEM37, NT5C1B, YWHAQ, TSLIG3A, RRM2, SLC4A8, SPRED2, GTF2A1L, EMILIN1, RMDN2,
KRT6B, KRT6C, KRT6A, RASGRP3, PREB, KIF3C, CEBPZ, TRIM54, ATP6V1E2, CYS1, POU6F1, KCNF1, PRKD3, CAMKMT, TRAPPC12, RND1, KRT2, KRT5, LINC00331, MPV17, ABHD1, DAZAP2, SMAGP, SLC8A1, FLJ16124,
NDUFAF7, BIN2, GPATCH11, AGBL5, ALLC, LRIG3, GEMIN6, ALKAL2, SH3YL1, PXDN, OXER1, SLC8A1-AS1, GALNT6, NLRP5, NLRP8, NLRP13, TFCP2, KHK, DBI, GALM, TPO, STRN, ATRAID, GAREM2, STEAP3,
SCN8A, FAM110C, SNTG2, C2orf76, DPYSL5, ITGB1BP1, SULT6B1, SRGAP2B, KRT75, KRT74, KRT71, KRT73, KRT72, KRT78, DDX23, ACTR2, CRIPT, CPSF3, CELA1, LOC400940, TMEM214, RDH14, CAD, MORN2, SLC30A3,
SLC16A7, LOC400958, NT5C1B-RDH14, HADHA, DRC2, DDN, RAB1A, DHX57, RHOQ, EPAS1, CEP68, COLEC11, SLC5A6, UCN, MAPRE3, OBI1, DNAJC5G, GRHL1, ALK, IAH1, SIX2, SIX3, LHCGR, SRSF7, EIF2AK2,
PIGF, HAAO, KLF11, PRKAG1, FEZ2, CAPN13, THUMPD2, RNASEH1, LTBP1, VIT, SERTAD2, LOC339807, ARF3, CLIP4, OST4, ACP1, TMEM18, PRKCE, CGREF1, C1QL2, TCF23, PLB1, TMEM178A, ADI1, STON1,
STON1-GTF2A1L, CDKL4, RPS7, SLC1A4, KRT81, KRT82, KRT83, KRT84, KRT85, KRT86, DUSP6, FAM95A, SRBD1, RFPL4AL1, KIDINS220, CDC42EP3, ZNF417, ZNF416, MIR4261, RBM26-AS1, RFPL4A, SOS1, ZNF512, ZNF513, RBM26,
FSHR, GPN1, KRTCAP3, FKBP1AP1, SLC4A1AP, ZNF549, SPATA31H1, THADA, ZSCAN4, ASAP2, ZNF134, FNDC4, H1-7, KRT3, KRT1, KRT4, APOB, MBOAT2, NDFIP2, LALBA, ZNF671, ZNF211, NRBP1, MIR4429, LDAH,
SUPT7L, ZNF530, RBKS, NDFIP2-AS1, SCTR, ZNF641, NLRP4, NLRP9, NLRP11, SNX17, RHOB, GEN1, ZFP36L2, KRT77, KRT76, KRT79, ZNF154, ZNF552, ZNF550, ZNF551, GCKR, LBH, IFT172, ZNF814, SOX11,
LOC375196, RAB10, ZNF587B, PFN1P2, BABAM2, LCLAT1, ZNF749, EIF2B4, MYT1L, ZNF587, ZNF586, LINC00570, E2F6, GTF3C2, EIPR1, FTH1P3, ZNF776, ZNF772, ZNF773, ARHGEF33, CCDC121, ZIK1, ID2, MRPL33, PPM1G,
BABAM2-AS1, SMC6, TTC7A, MSGN1, VN1R1, MCFD2, YPEL5, ZNF837, ODC1, GRID2IP, DAGLB, ZNF418, C19orf18, CYTH3, VSNL1, ZNF497, OCM, ZNF274, ZNF815P, SNORA2C, ANP32D, LOC100128398, RSPH10B, LINC00954, ZSCAN18,
ZNF544, ANKRD61, RSPH10B2, RAD51AP2, ZNF8, ZSCAN1, ZNF132, CHMP2A, SNORA80B, LRATD1, TRIM28, SLC27A5, TTC32, PMS2, LOC646862, KANSL2, RAC1, OR8S1, A1BG-AS1, A1BG, ZNF324B, ZNF324, ZSCAN22, CCZ1B, ZBTB45,
ZDHHC4, PMS2CL, HPCAL1, KDELR2, INTS15, ZNF12, ZNF853, ZNF584, ZNF329, EIF2AK1, SNORA2A, OR10AD1, CCZ1, CCNT1, LYLDT1, ZNF256, MIR4754, GDF7, AIMP2, ZNF446, ZNF606, USP42, RPS5, FAM220A, CHST12,
LOC401296, PSMG3, UNCX, PFKM, MIR4648, LAPTM4A, ZFAND2A, GNA12, MATN3, ENDOU, YAF2, TTYH3, TFAMP1, PUM2, EIF3B, MAFK, TMEM184A, SDC1, MRM2, MIR3125, INTS1, MAD1L1, LFNG, SNX8, NUDT1,
LOC100506474, IQCE, MICALL2, SNORA2B, WDR35, MIR4655, AMZ1, GREB1, PSMG3-AS1, ASB8, HS1BP3, BRAT1, ELFN1, GPR146, MIR4262, ADAP1, RAPGEF3, MOS, LYN, PCED1B-AS1, PPHLN1, MIR339, RPS20, COX19, GET4,
HDAC7, NTSR2, MIR4698, SUN1, ACTB, CYP2W1, MIR589, LINC00623, LINC00869, COL2A1, TRIB2, DNAAF5, FBXL18, FSCN1, PLAG1, SENP1, SNORD54, VDR, PRICKLE1, RNF216, INHBC, CHLSN, SLC48A1, LPIN1, TMEM106C,
ZCRB1, RNF216-IT1, LOC653513, SEC22B, KDM5A, PDE4DIP, LOC100131257, RPAP3, INHBE, ARHGAP9, GLI1, DDIT3, NOTCH2NLA, MBD6, MARS1, DCTN2, PPIAL4A, PPIAL4D, NBPF14, ATP23, C1GALT1, KCNN3, TXNIP, LOC100506844, NBPF9,
CHRNB2, UBE2Q1, HJV, H2BC18, SHE, H3C13, FCGR1A, ADAR, MIR5087, GPHRB, ITGA10, POLR3C, LCE5A, CRNN, RNF115, RPA3, ANKRD35, PEX11B, PIAS3, RBM8A, IL6R, NUDT17, PDZK1, CRCT1, LIX1L,
CD160, GJA5, GJA8, MIOS, GNRHR2, RIPK2, GPHRA, S100A11, S100A10, LCE6A, COL28A1, NBPF8, AQP10, FLG2, CTDSP2, HAX1, EEF1AKMT3, ATP8B2, POLR3GL, ANKRD34A, LCE1F, GLCCI1, FLG, MIR26A2, LCE3E,
LCE3A, RIIAD1, CFAP141, BCL9, ZFHX4, SPRR3, ZFHX4-AS1, RPTN, AVIL, C2CD4D, OAZ3, AHR, RORC, PIP4K2C, UBAP2L, LTAP1, LCE2C, LCE2B, LCE2A, LCE2D, THEM5, THEM4, KPLCE, CYP27B1, CHD1L,
TSFM, IVL, TPM3, TDRKH, COXFA4, SPRR1A, SPRR1B, LCE4A, TCHHL1, MIR190B, MARCHF9, TCHH, OSGIN2, NXPH1, CELF3, LCE1B, LCE1C, LCE1A, HNF4G, ICA1, PEX2, SNX27, LOC100132111, MRPL9, HYDIN2,
ACP6, DTX3, KPRP, METTL1, SMCP, LOC728989, NBPF12, NBPF10, FMO5, SPRR2D, PHF14, LCE3D, LINGO4, SPRR4, B4GALNT1, AGAP2, NBN, CALB1, RPS27, PRR9, OTUD7B, SV2A, DENND4B, TSPAN31, SLC27A3,
GATAD2B, NBPF13P, LINC00624, BOLA1, LINC00534, ARHGEF25, INTS3, H2BC21, SLC26A10P, SLC39A1, PRKAB2, NUP210L, RAB13, JTB, CRTC2, LORICRIN, AGAP2-AS1, CDK4, CREB3L4, MTMR11, H2AC21, H2AC20, DECR1, LELP1, SF3B4,
SPRR2E, SPRR2G, SPRR2F, SPRR2C, SPRR2B, HRNR, ILF2, TSPAN13, ARL4A, S100A13, S100A12, S100A14, S100A16, AGR2, AGR3, SCIN, S100A7A, ETV1, S100A9, S100A8, S100A5, S100A4, S100A7, S100A6, S100A1,
S100A3, S100A2, CRPPA, NPR1, S100A7P3, CHTOP, PGLYRP3, PGLYRP4, SNORA58, SNAPIN, SPRR2A, AGMO, SOSTDC1, ANKMY2, ANP32E, MIR554, VWDE, CGN, TUFT1, CA14, C1orf54, VPS45, PLEKHO1, MEOX2, LRRC72,
TMEM106B, APH1A, TIPE2, POM121L12, RFX5, MRPS21, PRPF3, SCNM1, SELENBP1, TNFAIP8L2-SCNM1, LYSMD1, THSD7A, PSMB4, POGZ, NBAS, PSMD4, CERS2, GABPB2, CDC42SE1, DGKB, PER3P1, SEMA6C, C1orf56, MLLT11, SETDB1,
VPS72, ZNF687, PIP5K1A, PI4KB, TMOD4, PRUNE1, DDX1, ANXA9, BNIPL, MINDY1, RPRD2, ARNT, CTSK, CTSS, GOLPH3L, TARS2, ECM1, ENSA, HORMAD1, FALEC, MCL1, KCNV1, ADAMTSL4, MIR4257, HPVC1,
VSTM2A, MYCN, MYCNOS, LRRTM4, SLC35F5, ACTR3BP2, ACTR3, LOC100499194, MIR4782, GGT8P, COX7A2L, EML4, KCNG3, MSH2, ZNF787, KCNK12, FBXO11, IGKV3-11, EPCAM, ZNF667-AS1, MIR559, GALP, ZNF582-DT, CPNE8, ZNF667,
ZSCAN5A, ZSCAN5B, GRASLND, ZNF583, ZNF582, ALG10B, MSH6, RNF144A, ZNF444, ZNF835, SLC66A3, SMIM17, TMEM61, FLJ33534, HEATR5B, RSAD2, ZNF471, ZNF470, CMPK2, NOL10, KLHL29, MAP4K3, MTA3, CRIM1, BSND,
LOC728730, CIMIP5, LOC100288911, ZFP28, SOCS5, ZNF71, SNORD75, SNORD78, CALM2, ZNF304, TTC22, PCSK9, ZNF419, ZIM2, ZIM3, LINC00487, PEG3-AS1, TRAPPC2B, ZNF547, ZNF543, ZNF548, AURKC, CIMAP2, MIMT1, ZNF264,
PEG3, NRXN1, ZNF805, DUXA, USP29, ZNF17, LOC645949, DHCR24, PARS2, STPG4, ZNF460, LOC100506274, MZF1, LOC100131691, KIF21A, ROCK2, KCNS3, ZNF135, UBE2M, ADAMTS20, GXYLT1, CARD11, HYDIN, PLEKHA8P1, TWF1,
TNRC18, ABCD2, RNY5, REDIC1, IRAK4, PUS7L, LOC442497, RBAK, SLC29A4, FAM20C, FLJ44511, AMIGO2, PCED1B, PDGFA, PRKAR1B, RBAKDN, ZNF890P, WIPI2, SPRY2, LINC00938, SLC38A2, SCAF11, DBX2, ARID2, ANO6,
SLC38A1, RACGAP1P1, SLC2A13, AP5Z1, PDZRN4, RBAK-RBAKDN, RNF216P1, RADIL, R3HDM2, SLC38A4, MIR4656, FOXK1, MMD2, PAPOLB, TMEM117, LRRK2, FCGR1CP, NELL2, NBPF15, PPIAL4E, SDK1, CNTN1, MUC19, TDRD10, PPIAL4F,
LOC388692, LOC645166, KIF5A, LCE1E, H2BC20P, H3C14, H4C14, H2AC19, CRISPLD1, OS9, CYRIA, BZW2, SNORA40

Low copy number (27):
- LINC00115 (long independently transcribed non-coding RNA 115)
- FAM41C (family with sequence similarity 41 member C)
- LOC100288069 (uncharacterized LOC100288069)
- PCDH17 (protocadherin 17)
- LOC100133331
- OLFM4 (olfactomedin 4)
- TPTE2 (transmembrane phosphoinositide 3-phosphatase and tensin homolog 2)
- MIR1297 (microRNA 1297)
- LINC00558 (long independently transcribed non-coding RNA 558)
- TUBA3C (tubulin alpha 3c)
- RNU6-52P (RNA, U6 small nuclear 52, pseudogene)
- LINC00442 (long independently transcribed non-coding RNA 442)
- LINC00421 (long independently transcribed non-coding RNA 421)
- ZMYM5 (zinc finger MYM-type containing 5)
- MPHOSPH8 (M-phase phosphoprotein 8)
- GJA3 (gap junction protein alpha 3)
- PRR20B (proline rich 20B)
- PRR20D (proline rich 20D)
- PRR20E (proline rich 20E)
- ANKRD20A9P (ankyrin repeat domain 20 family member A9, pseudogene)
- ANKRD26P3 (ankyrin repeat domain 26 pseudogene 3)
- LINC00417 (long intergenic non-protein coding RNA 417)
- PSPC1 (paraspeckle component 1)
- ZMYM2 (zinc finger MYM-type containing 2)
- MIR5007 (microRNA 5007)
- FFAR3 (free fatty acid receptor 3)
- CES1P1 (carboxylesterase 1 pseudogene 1)
